Disease: neurodegeneration with brain iron accumulation 2A
Species: Rattus norvegicus
Database: Alliance of Genome Resources disease annotations
Description: A neurodegeneration with brain iron accumulation that has material basis in autosomal recessive inheritance of mutation in the PLA2G6 gene on chromosome 22q13.1 and is characterized by onset in the first 2 years of life.
Identifier: DOID:0110735
Synonyms: INAD; INAD1; infantile neuroaxonal dystrophy; Infantile neuroaxonal dystrophy 1; NBIA2A; neurodegeneration, PLA2G6-associated
Parent terms: is a autosomal recessive disease; is a neurodegeneration with brain iron accumulation
Evidence codes: IEA electronic annotation

Associated genes (1):
- Pla2g6 (phospholipase A2 group VI): implicated via orthology, IEA based on PLA2G6 (Hsa), Pla2g6 (Mmu), iPLA2-VIA (Dme)
